Organism: Homo sapiens
Source: miEAA, miRPathDB GO Molecular function mature

microRNAs (7):
hsa-miR-3690 hsa-miR-422a hsa-miR-15b-5p hsa-miR-29b-3p hsa-miR-21-5p hsa-miR-199a-5p hsa-miR-144-3p

microRNA set: type II transforming growth factor beta receptor binding
